# cellular response to rapamycin (GO:0072752)

Organism: Rattus norvegicus
Source: miEAA, GO Annotations indirect mature

microRNAs (2):
rno-miR-450a-5p rno-miR-290
